Phenotype: Abnormal number of permanent teeth
Species: Homo sapiens
Database: Human Phenotype Ontology gene annotations
Description: The presence of an altered number of of permanent teeth.
Identifier: HP:0011044
Synonyms: Abnormal complement of permanent teeth; Abnormal number of adult teeth; Abnormal number of secondary dentition; Abnormal permanent tooth count
Parent terms: is a Abnormal number of teeth
Child terms with annotated genes: Agenesis of permanent teeth (24)

Genes with this phenotype in their diseases (13):
- ARHGAP29 (Rho GTPase activating protein 29): Cleft lip/palate (ORPHA:199306, occasional)
- PDGFRA (platelet derived growth factor receptor alpha): Cleft lip/palate (ORPHA:199306, occasional)
- BMP4 (bone morphogenetic protein 4): Cleft lip/palate (ORPHA:199306, occasional)
- TP63 (tumor protein p63): Cleft lip/palate (ORPHA:199306, occasional)
- DLG1 (discs large MAGUK scaffold protein 1): Cleft lip/palate (ORPHA:199306, occasional)
- RIC1 (RIC1 partner of RAB6A GEF complex): Cleft lip/palate (ORPHA:199306, occasional)
- MSX1 (msh homeobox 1): Cleft lip/palate (ORPHA:199306, occasional)
- DLX4 (distal-less homeobox 4): Cleft lip/palate (ORPHA:199306, occasional)
- NECTIN1 (nectin cell adhesion molecule 1): Cleft lip/palate (ORPHA:199306, occasional)
- IRF6 (interferon regulatory factor 6): Cleft lip/palate (ORPHA:199306, occasional)
- COBLL1 (cordon-bleu WH2 repeat protein like 1): Cleft lip/palate (ORPHA:199306, occasional)
- CDH1 (cadherin 1): Cleft lip/palate (ORPHA:199306, occasional)
- ARHGEF38 (Rho guanine nucleotide exchange factor 38): Cleft lip/palate (ORPHA:199306, occasional)

Genes in whose patients this phenotype was looked for and not seen (1):
- LRP6 : autosomal dominant osteopetrosis 4 (OMIM:621449, 0/1)

Further genes annotated to more specific terms (23):
APC2, C1R, C1S, CREBBP, DVL3, EP300, GNB2, KCTD1, LRP6, MESD, NSD1, OFD1, PIGA, PIK3CA, RAB23, RAD51, RECQL4, RIPK4, SATB2, TFAP2B, UBR1, WDR35, WNT10A
